Organism: Xenopus laevis
Source: Alliance of Genome Resources disease annotations
Evidence codes: IEA electronic annotation

Associated genes (1):
- ube2t.S (ubiquitin conjugating enzyme E2T S homeolog): implicated via orthology, IEA based on UBE2T (Hsa)

Disease: Fanconi anemia complementation group T
A Fanconi anemia that has material basis in compound heterozygous mutation in the UBE2T gene on chromosome 1q32.
Identifier: DOID:0111081
Synonyms: Fanconi anemia of complementation group T; FANCT
Parent terms: is a autosomal recessive disease; is a Fanconi anemia
